optic nerve development
Homo sapiens, Harmonizome dataset GO Biological Process Annotations 2025

The process whose specific outcome is the progression of the optic nerve over time, from its formation to the mature structure. The sensory optic nerve originates from the bipolar cells of the retina and conducts visual information to the brainstem. The optic nerve exits the back of the eye in the orbit, enters the optic canal, and enters the central nervous system at the optic chiasm (crossing) where the nerve fibers become the optic tract just prior to entering the hindbrain. (Gene Ontology, GO_0021554)

Link: http://amigo.geneontology.org/amigo/term/GO:0021554
Set type: biological process
Association: gene-biological process associations from curated gene annotations
Measurement: association by literature curation

Genes (4):
- ATOH7 (atonal bHLH transcription factor 7)
- CHRNB2 (cholinergic receptor nicotinic beta 2 subunit)
- PAX2 (paired box 2)
- TMEM126A (transmembrane protein 126A)
